# hsa-miR-335

Organism: Homo sapiens
Source: Harmonizome dataset TargetScan Predicted Nonconserved microRNA Targets
Set type: microRNA
Association: target gene-microRNA associations predicted using nonconserved miRNA seed sequences
Measurement: association by computational motif search

microRNA 335. microRNAs (miRNAs) are short (20-24 nt) non-coding RNAs that are involved in post-transcriptional regulation of gene expression in multicellular organisms by affecting both the stability and translation of mRNAs. miRNAs are transcribed by RNA polymerase II as part of capped and polyadenylated primary transcripts (pri-miRNAs) that can be either protein-coding or non-coding. The primary transcript is cleaved by the Drosha ribonuclease III enzyme to produce an approximately 70-nt stem-loop precursor miRNA (pre-miRNA), which is further cleaved by the cytoplasmic Dicer ribonuclease to generate the mature miRNA and antisense miRNA star (miRNA*) products. The mature miRNA is incorporated into a RNA-induced silencing complex (RISC), which recognizes target mRNAs through imperfect base pairing with the miRNA and most commonly results in translational inhibition or destabilization of the target mRNA. The RefSeq represents the predicted microRNA stem-loop. [provided by RefSeq, Sep 2009] (NCBI Entrez Gene Database, 442904)

Genes (393):
POU5F1B, RPP14, CASP7, THOC7, KRT24, ALOX5AP, CDC7, ADAMDEC1, FSD1L, COLEC10, AARSD1, B3GNT1, ACTR2, DGKB, SERPINB9, RTKN2, LDHB, ARMC8, MSMO1, SCAPER, AJAP1, PTGR2, ZNF577, FARS2, MTTP,
LSM1, TMEM74, KCNC1, MAP1LC3C, ALPG, STMP1, ZNF136, FAM3B, TNFSF11, HNRNPC, NIPAL4, ZSCAN12, PRR23A, POU2AF1, DNAJC9, HNRNPU, CCR3, ZNF317, PARP1, KRT81, CNOT7, LSS, ZNF304, ZNF470, CALHM4,
TRABD2A, PCSK7, SRSF4, TMEM41A, TOP2A, RBMX2, MAP6D1, GPR180, GPT, CACUL1, KCNJ15, PCDHB14, PRDM10, TJP2, TMEM229B, ZNF561-AS1, AGK, PRDM2, TEN1, ZBTB12, CREG1, WDR4, NUDT4, UCMA, USP24,
RASA3, YPEL1, ITGB2, SPRR4, SMLR1, CYB561D1, ZC3H12D, PDHA1, IL38, UBA6, FXR1, FGL2, DCP2, RGS13, DHX33, CCR9, PEX12, GPN1, RPA1, GLYATL1, B3GNT5, PRORP, CEP85L, NETO2, TTK,
RNF40, GBP7, CASP8, NUS1, GBP1, MAPKAPK2, RPL35A, INPP5D, MUC13, PARP8, C12orf71, RBM7, DNAJA1, VSTM4, ASB11, PANK1, BTF3L4, ZNF70, RPUSD4, FMNL3, MAPRE2, ACBD4, RB1, BIRC5, ARMC10,
MPPED1, PTPN22, GRIA4, GATA2, DOCK4, HNRNPR, TCHHL1, RECQL5, RBMX, ADAMTS4, ERBB3, ZNF185, GPX7, ACP1, HERC6, CIDEA, CNRIP1, ZBTB43, YY1AP1, LMX1A, DHRS1, HLA-DPB1, ATP2B4, NIPSNAP3B, C1orf116,
ZNF800, NBPF14, JCAD, INO80B, TMEM132D, SKP1, APEH, MYBL1, ACP3, FMN2, C1orf216, STKLD1, LRBA, WSCD2, INTS9, SETD5, GAN, NXPE3, MARVELD1, AP3S1, TCF4, NPC1L1, GALNT10, CTSV, LPAR1,
C5AR1, CDC50B, NRIP2, NAP1L1, ARPC5L, PRDM7, ID4, ODF2L, RUFY3, PPIE, NPEPPS, PLD1, MIP, UBAC1, ADPRHL1, PPFIA4, SLITRK2, SERF2, MICAL3, ZNF597, SHANK2, VCF2, MET, TCTN2, ELP1,
FBXO22, NBPF15, STAU1, SLC15A1, XKRX, WWP1, P2RY6, APC2, SINHCAF, ESR1, UBE4A, NAP1L2, TRIM26, SIGLEC1, DNAAF9, NNT, SH3TC2, MARCHF8, PUS1, ATG10, GNS, MCCC2, SBSPON, CDK2, PARP9,
PAXIP1, SEPTIN6, EIF2S3, MMAA, M6PR, ZNF322, TIMELESS, SLC9B1, PAIP2B, RAB40B, TMEM182, KPRP, NBPF3, TMEM65, ZHX1, SYNC, PLCXD3, SLC39A12, EIF4A2, CMTM6, RPL34, MTCP1, TOMM6, GFRAL, PWP1,
SLC26A7, ENTR1, DDX17, RNF125, TMED7-TICAM2, SUSD6, HLF, CELSR3, FAS, TMT1A, ITM2A, OLIG3, CMKLR1, SLC60A1, ATP2B3, DPY19L1, PROK2, TNFRSF1A, ASB7, IRAK3, PRR5L, AARD, TICAM2, ABL1, SPMIP8,
SLC25A15, UBXN8, MYOC, CASP10, VN1R1, SFT2D3, CIAPIN1, PIGY, RAD9B, USP51, KCTD7, TSC1, FANCE, STK33, TIMMDC1, SLC4A4, CYREN, RAP2A, SELENBP1, NEUROD1, IL40, ZC4H2, B3GALNT1, F7, EYA2,
ABLIM2, WDR76, ST14, NOS1, NPAS2, CDADC1, PACSIN2, GNG2, CDCA7L, FLVCR1, ARL13B, XK, LOXL4, RANBP3L, MEFV, CDKL2, STAG3L4, DDX10, DDX3X, ADA2, FLT1, PFKFB3, TRA2B, STK24, GCM1,
TTC39C, CYTH3, KRTAP3-2, HMGCR, BEND7, STAU2, CEP164, PIMREG, SCO1, PLAC1, KLHDC7B, CDRT4, TBC1D26, PCSK9, ZNF3, LRPAP1, PPIAL4A, PPIAL4E, SLC25A2, KDM2B, MFSD11, SLC2A4, ZNF490, PPP6C, STX17,
PPIAL4C, NCALD, ARF6, PPIAL4F, CDK10, NUDT16L1, PWWP3B, PPIAL4D, PPIAL4G, CD164, TOR4A, SLC46A1, SKIDA1, PNMA8A, ADAMTS19, SUCO, MTMR9, STIL, PPP1R8, LRATD1, PLOD1, DCAF12, RAPGEF6, PLAUR, ZNF417,
KRT38, TRIM10, SKA2, C2CD2, HHEX, C2orf80, SFR1, PIPOX, ECE2, SNAPIN, ZNF396, WDR6, CPSF2, UMODL1, SNTN, TEX15, CAPN15, LNPK

Link: http://www.targetscan.org/cgi-bin/targetscan/vert_70/targetscan.cgi?mirg=hsa-miR-335
